Gene set: narf
Species: Homo sapiens
Database: Harmonizome dataset GeneRIF Biological Term Annotations
Description: nuclear prelamin A recognition factor. Several proteins have been found to be prenylated and methylated at their carboxyl-terminal ends. Prenylation was initially believed to be important only for membrane attachment. However, another role for prenylation appears to be its importance in protein-protein interactions. The only nuclear proteins known to be prenylated in mammalian cells are prelamin A- and B-type lamins. Prelamin A is farnesylated and carboxymethylated on the cysteine residue of a carboxyl-terminal CaaX motif. This post-translationally modified cysteine residue is removed from prelamin A when it is endoproteolytically processed into mature lamin A. The protein encoded by this gene binds to the prenylated prelamin A carboxyl-terminal tail domain. It may be a component of a prelamin A endoprotease complex. The encoded protein is located in the nucleus, where it partially colocalizes with the nuclear lamina. It shares limited sequence similarity with iron-only bacterial hydrogenases. Alternatively spliced transcript variants encoding different isoforms have been identified for this gene, including one with a novel exon that is generated by RNA editing. [provided by RefSeq, Jul 2008] (NCBI Entrez Gene Database, 26502)
Set type: biological term
Association: gene-biological term associations from literature-supported statements describing functions of genes
Measurement: association by literature curation

Genes (3):
HNF1A, LEF1, RNF138
